Disease: uric acid nephrolithiasis
Species: Rattus norvegicus
Database: Rat Genome Database disease ontology annotations
Description: A nephrolithiasis that is characterized by stones composed predominantly uric acid.
Identifier: DOID:580
Synonyms: acute urate nephropathy; urate nephropathy; uric acid nephropathy; uric acid urolithiasis
Parent terms: is a nephrolithiasis
Evidence codes: IEP expression pattern

Genes annotated directly (2):
- Tlr2 (toll-like receptor 2): IEP PMID:25046957
- Tlr4 (toll-like receptor 4): IEP PMID:25046957
